PECAM1 interactions
Homo sapiens, Harmonizome dataset Reactome Pathways 2024

Link: https://reactome.org/PathwayBrowser/#/R-HSA-210990
Set type: pathway
Association: protein-pathway associations from curated pathways
Measurement: association by literature curation

Genes (12):
- ITGB3 (integrin subunit beta 3)
- PTPN6 (protein tyrosine phosphatase non-receptor type 6)
- PECAM1 (platelet and endothelial cell adhesion molecule 1)
- YES1 (YES proto-oncogene 1, Src family tyrosine kinase)
- FYN (FYN proto-oncogene, Src family tyrosine kinase)
- INPP5D (inositol polyphosphate-5-phosphatase D)
- PTPN11 (protein tyrosine phosphatase non-receptor type 11)
- ITGAV (integrin subunit alpha V)
- LCK (LCK proto-oncogene, Src family tyrosine kinase)
- SRC (SRC proto-oncogene, non-receptor tyrosine kinase)
- LYN (LYN proto-oncogene, Src family tyrosine kinase)
- PLCG1 (phospholipase C gamma 1)
